microRNA set: male sex determination
Species: Mus musculus
Database: miEAA, miRPathDB GO Biological process mature

microRNAs (2):
- mmu-miR-503-5p
- mmu-miR-664-3p
